# transcription export complex 2

Organism: Caenorhabditis elegans
Source: Gene Ontology annotations
Aspect: cellular component
Evidence codes: IBA biological aspect of ancestor; IEA electronic annotation

A protein complex that couples SAGA-dependent gene expression to mRNA export at the inner side of the nuclear pore complex (NPC). The TREX-2 complex is tethered to the inner side of the NPC via the nucleoporins Nup1 and Nup60; in S. cerevisiae it contains Sac3p, Thp1p, Sem1, Sus1p and Cdc31p.

Genes annotated directly (4):
- tag-115 (SAC3/GANP/THP3 conserved domain-containing protein): part of, IBA
- C27F2.10 (PCI domain-containing protein 2 homolog): part of, IBA
- T01C3.2 (Transcription and mRNA export factor ENY2): part of, IEA
- mcm-3AP (PCI domain-containing protein): part of, IBA

Identifier: GO:0070390
Synonyms: Sac3-Thp1-Sus1-Sem1-Cdc31 complex; TREX-2 complex
Parent terms: is a nuclear protein-containing complex
